Organism: Homo sapiens
Source: Harmonizome dataset GO Biological Process Annotations 2023
Set type: biological process
Association: gene-biological process associations from curated gene annotations
Measurement: association by literature curation

Genes (17):
- AKT1 (AKT serine/threonine kinase 1)
- ARG2 (arginase 2)
- CPS1 (carbamoyl-phosphate synthase 1)
- CYB5B (cytochrome b5 type B)
- CYB5R3 (cytochrome b5 reductase 3)
- CYP1B1 (cytochrome P450 family 1 subfamily B member 1)
- DDAH2 (DDAH family member 2, ADMA-independent)
- GCH1 (GTP cyclohydrolase 1)
- GCHFR (GTP cyclohydrolase I feedback regulator)
- MTARC1 (mitochondrial amidoxime reducing component 1)
- MTARC2 (mitochondrial amidoxime reducing component 2)
- NOS1 (nitric oxide synthase 1)
- NOS2 (nitric oxide synthase 2)
- NOS3 (nitric oxide synthase 3)
- NQO1 (NAD(P)H quinone dehydrogenase 1)
- SLC7A6 (solute carrier family 7 member 6)
- SPR (sepiapterin reductase)

Gene set: nitric oxide metabolic process
The chemical reactions and pathways involving nitric oxide, nitrogen monoxide (NO), a colorless gas only slightly soluble in water. (Gene Ontology, GO_0046209)
Link: http://amigo.geneontology.org/amigo/term/GO_0046209
